# tyrosyl-DNA phosphodiesterase activity

Organism: Bos taurus
Source: Gene Ontology annotations
Aspect: molecular function
Evidence codes: IEA electronic annotation

Catalysis of the hydrolysis of phosphotyrosyl groups formed as covalent intermediates (in DNA backbone breakage) between a DNA topoisomerase and DNA.

Genes annotated directly (1):
- TDP2 (tyrosyl-DNA phosphodiesterase 2): enables, IEA

Further genes annotated to more specific terms (1):
TDP1

Identifier: GO:0070259
Parent terms: is a phosphoric diester hydrolase activity; is a catalytic activity, acting on DNA
Child terms with annotated genes: 3'-tyrosyl-DNA phosphodiesterase activity (1); 5'-tyrosyl-DNA phosphodiesterase activity (1)
